Organism: Homo sapiens
Source: Harmonizome
Sets of proteins targeted by drugs by data aggregation

## [2-(3-DIBENZOFURAN-4-YL-PHENYL)-1-HYDROXY-1-PHOSPHONO-ETHYL]-PHOSPHONIC ACID
Genes: GGPS1

## EMTRICITABINE/TENOFOVIR/EFAVIRENZ
Genes: CYP2B6

## [125I]SPEXIN-1
Genes: GALR3, GALR2

## ADU-S100
Genes: STING1

## MYX1715
Genes: NMT1

## RIBAVIRIN MONOPHOSPHATE
Genes: GATA4

## ATOSIBAN ACETATE
Genes: OXTR

## TOLMETIN SODIUM
Genes: PTGS1, PTGS2, HPGD

## NEPAFENAC
Genes: COX8A, PTGS1, PTGS2

## CIS-10 [PMID: 15771457]
Genes: GRM1

## SACCHARIN
A 1,2-benzisothiazole having a keto-group at the 3-position and two oxo substituents at the 1-position. It is used as an artificial sweetening agent. (Chemical Entities of Biological Interest Ontology, CHEBI_32111)
Genes: TAS2R31, TAS2R43

## PP1
Genes: WNK1, CSK, FYN, LCK, MAPK14, EGFR

## OPC-14523
Genes: PGRMC1, SIGMAR1, HTR1A, SLC6A4

## FEXARAMINE
A biphenyl that has formula C32H36N2O3. (Chemical Entities of Biological Interest Ontology, CHEBI_80003)
Genes: NR1H4

## COMPOUND 1 [PMID: 20080612]
Genes: PTGER2

## CLOPERASTINE HYDROCLORIDE
Genes: CYP3A4

## DEZOCINE
Genes: OPRK1, OPRM1

## 13,14-DIHYDRO-PGE1
Genes: PTGER4

## NEUREGULIN-2
Genes: ERBB3, ERBB4

## SODIUM TETRADECYL SULFATE
Genes: PROC

## COMPOUND 9 [DOI:10.26434/CHEMRXIV.7072592.V1]
Genes: KDM5B

## HEPATITIS B VACCINE
Genes: MARCHF8, HP, IL2RA

## [125I]Α-BUNGAROTOXIN
Genes: CHRNA9, CHRNA1, CHRNA7

## METHDILAZINE HYDROCHLORIDE
Genes: HRH1

## RESIQUIMOD
An imidazoquinoline that has formula C17H22N4O2. (Chemical Entities of Biological Interest Ontology, CHEBI_36706)
Genes: TLR8, TLR7

## SACUBITRIL
Genes: MME

## HETROMBOPAG OLAMINE
Genes: MPL

## (S,R)-MEFLOQUINE
Genes: SMAD3

## ULIPRISTAL
Genes: PGR

## LAPATINIB DITOSYLATE
Genes: ERBB2, EGFR


Collection: DGIdb Drug Targets 2026
